# normal telomere-telomerase complex assembly

Organism: Schizosaccharomyces pombe
Source: PomBase single-locus phenotype annotations

A cellular process phenotype observed in the vegetative growth phase of the life cycle in which telomere-telomerase complex assembly is normal (i.e. indistinguishable from wild type).

Genes whose perturbation gives this phenotype (2):
- pof8 (LARP7 family RNA-binding protein Pof8/Lar7): pof8delta (deletion, Chromatin immunoprecipitation experiment) PMID:29422501
- ter1 (ncRNA): ter1-STEloop (nucleotide_mutation, Overexpression, Western blot assay) PMID:26305931

Identifier: FYPO:0005538
Synonyms: normal telomere-telomerase complex assembly during vegetative growth
Parent terms: is a normal protein complex assembly during vegetative growth
